Organism: Homo sapiens
Source: Enrichr library Jensen TISSUES
Set type: genes or proteins expressed in a tissue or cell type
Resource: http://tissues.jensenlab.org/

Genes (14):
- ACAN (aggrecan)
- ADAMTS4 (ADAM metallopeptidase with thrombospondin type 1 motif 4)
- ADAMTS5 (ADAM metallopeptidase with thrombospondin type 1 motif 5)
- COL2A1 (collagen type II alpha 1 chain)
- HSA-MIR-127-5P
- HSA-MIR-30A-5P
- IL1B (interleukin 1 beta)
- MIR558 (microRNA 558)
- MMP1 (matrix metallopeptidase 1)
- MMP13 (matrix metallopeptidase 13)
- SGTB (small glutamine rich tetratricopeptide repeat co-chaperone beta)
- SOX9 (SRY-box transcription factor 9)
- SRPX (sushi repeat containing protein X-linked)
- TRAFD1 (TRAF-type zinc finger domain containing 1)

Gene list: SW-1353_cell
